Organism: Homo sapiens
Source: Harmonizome
Sets of proteins targeted by drugs by manual literature curation

SLC10A2, SLC15A1, SLC15A2, SLC22A6, SLC22A8, SLC6A14 (Valaciclovir)
PTGIS, PTGS1, PTGS2, SLC22A11, SLC22A6, SLC22A8 (Phenylbutazone; A member of the class of pyrazolidines that is 1,2-diphenylpyrazolidine-3,5-dione carrying a butyl group at the 4-position. (Chemical Entities of Biological Interest Ontology, CHEBI_48574))
PRKAB1, SLC22A1, SLC22A2, SLC22A3, SLC29A4, SLC47A1 (Metformin; A member of the class of guanidines that is the 1,1-dimethyl derivative of biguanide. (Chemical Entities of Biological Interest Ontology, CHEBI_6801))
SLC4A10, SLC4A4, SLC4A5, SLC4A7, SLC4A8 (Sodium bicarbonate)
CTNS, SLC16A10, SLC3A1, SLC7A11, SLC7A9 (L-Cystine; The L-enantiomer of the sulfur-containing amino acid cystine. (Chemical Entities of Biological Interest Ontology, CHEBI_16283))
ABCC1, ABCC2, SLC22A4, SLC22A5, SLC22A6, TOP2A (Ofloxacin; An oxazinoquinolone carrying carboxy, fluoro, methyl and 4-methylpiperazino substituents. A synthetic fluoroquinolone antibacterial agent, it inhibits the supercoiling activity of bacterial DNA gyrase, halting DNA replication. (Chemical Entities of Biological Interest Ontology, CHEBI_7731))
PPIA ((3s,6s,9r,10r,11s,12s,13e,15e,18s,21s)-18-{(1e,3e,7s,8s)-9-[(2s,3r,4s,5s,6r,9s,11s)-9-Ethyl-4-Hydroxy-3,5,11-Trimethyl-8-Oxo-1-Oxa-7-Azaspiro[5.5]Undec-2-Yl]-8-Hydroxy-1,7-Dimethylnona-1,3-Dienyl}-10,12-Dihydroxy-3-(3-Hydroxybenzyl)-6-Isopropyl-11-Methyl-)
SLC12A1, SLC12A2, SLC12A4, SLC12A5, SLC12A6, SLC12A7 (Potassium Chloride; A metal chloride salt with a K(+) counterion. (Chemical Entities of Biological Interest Ontology, CHEBI_32588))
CYP24A1, CYP27A1, CYP27B1, CYP2R1, CYP3A4, VDR (Ergocalciferol)
ABCB1, ADRA2A, CYP3A4, HTR1B, HTR1D, HTR2B (Dihydroergotamine; Ergotamine in which a single bond replaces the double bond between positions 9 and 10. A semisynthetic ergot alkaloid with weaker oxytocic and vasoconstrictor properties than ergotamine, it is used (as the methanesulfonic or tartaric acid salts) for the treatment of migraine and orthostatic hypotension. (Chemical Entities of Biological Interest Ontology, CHEBI_4562))
PPP1CA, PPP2CA, PPP2R1A, PPP2R2A, PPP2R5C (2,6,8-Trimethyl-3-Amino-9-Benzyl-9-Methoxynonanoic Acid)
CYP1A1, CYP2A6, SLC5A2, UGT1A9, UGT2B4, UGT2B7 (Dapagliflozin)
CYP2E1, HTR2A, HTR2B, HTR2C, HTR4, SLC6A4 (Tegaserod)
CYP4B1, SLC19A2, SLC22A1, SLC22A2, SLC22A5, TPK1 (Thiamine)
PTPN1 (N-{1-[5-(1-Carbamoyl-2-Mercapto-Ethylcarbamoyl)-Pentylcarbamoyl]-2-[4-(Difluoro-Phosphono-Methyl)-Phenyl]-Ethyl}-3-{2-[4-(Difluoro-Phosphono-Methyl)-Phenyl]-Acetylamino}-Succinamic Acid)
CYP1A1, CYP2A6, CYP3A7, SLC22A5, SLC22A6, TOP2A (Norfloxacin; A quinolinemonocarboxylic acid with broad-spectrum antibacterial activity against most gram-negative and gram-positive bacteria. Norfloxacin is bactericidal and its mode of action depends on blocking of bacterial DNA replication by binding itself to an enzyme called DNA gyrase. (Chemical Entities of Biological Interest Ontology, CHEBI_100246))
CYP1A1, CYP2A13, CYP2A6, CYP2E1, PTGS1, SLC22A6 (Phenacetin)
GABRB1, SLC16A1, SLC16A3, SLC16A7, SLC52A2 (Gamma Hydroxybutyric Acid)

Collection: DrugBank Drug Targets
